Endothelial progenitor cell, Embryonic stem cell
Homo sapiens, CellMarker 2.0

Cell Ontology: CL:0002619
Papers: Single-cell chromatin accessibility maps reveal regulatory programs driving early mouse organogenesis. Nature cell biology 2020 (PMID 32231307)
Tissue: Embryonic stem cell
Condition: normal

Marker genes (1):
- TAL1 (TAL bHLH transcription factor 1, erythroid differentiation factor): experiment (PMID 32231307)
